D4 dopamine receptor binding (GO:0031751)
Homo sapiens, miEAA, GO Annotations indirect mature

microRNAs (20):
hsa-miR-1288-5p, hsa-miR-3689f, hsa-miR-3689e, hsa-miR-6758-5p, hsa-miR-937-5p, hsa-miR-5702, hsa-miR-8055, hsa-miR-3157-5p, hsa-miR-8081, hsa-miR-3925-5p, hsa-miR-6856-5p, hsa-miR-3689b-5p, hsa-miR-6867-5p, hsa-miR-574-5p, hsa-miR-3976, hsa-miR-627-5p, hsa-miR-4691-3p, hsa-miR-6818-5p, hsa-miR-383-5p, hsa-miR-3689a-5p
